# Elevated expression in Lacrimal acinar cells (cell type)

Organism: Homo sapiens
Source: Human Protein Atlas

Genes (189):
- ACVRL1: (cell type enhanced, 25.4 nCPM)
- ADGRL2: (cell type enhanced, 487.3 nCPM)
- ADRA2B: (cell type enhanced, 4.5 nCPM)
- AGFG2: (cell type enhanced, 130.4 nCPM)
- ALDH1A3: (cell type enhanced, 469.2 nCPM)
- ALDH1L1: (cell type enhanced, 176.6 nCPM)
- ANKRD35: (cell type enhanced, 35.3 nCPM)
- ANO1: (cell type enhanced, 175.7 nCPM)
- APCDD1L: (cell type enhanced, 100.5 nCPM)
- ARHGEF28: (cell type enhanced, 446.6 nCPM)
- ARHGEF37: (cell type enhanced, 94.2 nCPM)
- ATL2: (cell type enhanced, 321.6 nCPM)
- ATP6V0A4: (cell type enhanced, 152.2 nCPM)
- AZGP1: (cell type enhanced, 7814.6 nCPM)
- BARX2: (cell type enhanced, 1026.3 nCPM)
- BHLHA15: (cell type enhanced, 21.7 nCPM)
- BMP3: (cell type enhanced, 20.8 nCPM)
- C11orf98: (cell type enhanced, 4.5 nCPM)
- C3: (cell type enhanced, 537.2 nCPM)
- C5orf46: (cell type enhanced, 69.7 nCPM)
- CALCB: (cell type enhanced, 25.4 nCPM)
- CALML5: (cell type enhanced, 123.2 nCPM)
- CAMSAP3: (cell type enhanced, 54.3 nCPM)
- CCDC160: (cell type enhanced, 37.1 nCPM)
- CCL28: (cell type enhanced, 1366.0 nCPM)
- CD5: (cell type enhanced, 16.3 nCPM)
- CHERP: (cell type enhanced, 2.7 nCPM)
- CHI3L2: (group enriched, 596.9 nCPM)
- CHRM3: (cell type enhanced, 585.2 nCPM)
- CHST1: (cell type enhanced, 67.0 nCPM)
- CLDN10: (cell type enhanced, 374.1 nCPM)
- CLDN8: (cell type enhanced, 37.1 nCPM)
- COL28A1: (cell type enhanced, 231.9 nCPM)
- CP: (cell type enhanced, 473.7 nCPM)
- CRACR2A: (cell type enhanced, 197.5 nCPM)
- CRACR2B: (cell type enhanced, 106.0 nCPM)
- CSRNP3: (cell type enhanced, 394.0 nCPM)
- CST1: (group enriched, 898.6 nCPM)
- CX3CL1: (cell type enhanced, 59.8 nCPM)
- CXCL17: (cell type enhanced, 619.6 nCPM)
- DEPTOR: (cell type enhanced, 318.9 nCPM)
- DMBT1: (cell type enhanced, 1081.6 nCPM)
- DMRTA1: (cell type enhanced, 17.2 nCPM)
- DNASE2B: (group enriched, 33.5 nCPM)
- DTNB: (cell type enhanced, 627.7 nCPM)
- EDA: (cell type enhanced, 286.2 nCPM)
- EHF: (cell type enhanced, 2264.6 nCPM)
- ELAPOR1: (cell type enhanced, 485.5 nCPM)
- ENPP3: (cell type enhanced, 156.7 nCPM)
- ENSG00000258529: (cell type enhanced, 1.8 nCPM)
- ENTPD3 (ectonucleoside triphosphate diphosphohydrolase 3): (cell type enhanced, 50.7 nCPM)
- EPHA7: (cell type enhanced, 226.5 nCPM)
- ESM1: (cell type enhanced, 6.3 nCPM)
- ETV6: (cell type enhanced, 1322.5 nCPM)
- FAHD2A: (cell type enhanced, 76.1 nCPM)
- FAM107A: (cell type enhanced, 218.3 nCPM)
- FAM114A1: (cell type enhanced, 345.1 nCPM)
- FAM20A: (cell type enhanced, 207.4 nCPM)
- FBN3: (cell type enhanced, 11.8 nCPM)
- FMO5: (cell type enhanced, 152.2 nCPM)
- FNBP1L: (cell type enhanced, 496.4 nCPM)
- FOXC1: (cell type enhanced, 388.6 nCPM)
- FOXL1: (cell type enhanced, 2.7 nCPM)
- FRMPD3: (cell type enhanced, 19.0 nCPM)
- FZD7: (cell type enhanced, 29.9 nCPM)
- GALNT5: (cell type enhanced, 79.7 nCPM)
- GALNT6: (cell type enhanced, 113.2 nCPM)
- GJC3 (gap junction protein gamma 3): (cell type enhanced, 160.3 nCPM)
- GLP1R: (cell type enhanced, 19.0 nCPM)
- GLRB: (cell type enhanced, 48.0 nCPM)
- GMDS: (cell type enhanced, 2259.1 nCPM)
- GNPTAB: (cell type enhanced, 444.8 nCPM)
- GSTT2: (cell type enhanced, 4.5 nCPM)
- H3-7: (cell type enhanced, 1.8 nCPM)
- HCAR1: (cell type enhanced, 6.3 nCPM)
- HMCN1: (cell type enhanced, 190.2 nCPM)
- HOMER2: (cell type enhanced, 800.8 nCPM)
- HS3ST3B1: (cell type enhanced, 106.0 nCPM)
- HSD17B2: (cell type enhanced, 164.9 nCPM)
- HSPG2: (cell type enhanced, 250.9 nCPM)
- IL34: (cell type enhanced, 75.2 nCPM)
- ITM2A: (cell type enhanced, 191.1 nCPM)
- KANK4: (cell type enhanced, 106.9 nCPM)
- KCNC4: (cell type enhanced, 52.5 nCPM)
- KCNMA1: (cell type enhanced, 1058.0 nCPM)
- KDELR3: (cell type enhanced, 48.0 nCPM)
- LACRT: (group enriched, 158.5 nCPM)
- LCN1 (lipocalin 1): (cell type enriched, 24711.9 nCPM)
- LCN2 (lipocalin 2): (cell type enhanced, 3931.3 nCPM)
- LHFPL2: (cell type enhanced, 245.5 nCPM)
- LMO4: (cell type enhanced, 1216.5 nCPM)
- LMX1B: (cell type enhanced, 77.9 nCPM)
- LPO: (cell type enhanced, 184.8 nCPM)
- LRIG3: (cell type enhanced, 202.0 nCPM)
- LRRC26: (cell type enhanced, 317.9 nCPM)
- LTF (lactotransferrin): (cell type enhanced, 29240.1 nCPM)
- LYZ: (cell type enhanced, 57295.4 nCPM)
- LZTS3: (cell type enhanced, 62.5 nCPM)
- MATN4: (cell type enhanced, 5.4 nCPM)
- MCC: (cell type enhanced, 762.7 nCPM)
- MEIS1: (cell type enhanced, 902.2 nCPM)
- MEIS2: (cell type enhanced, 1208.4 nCPM)
- MELTF: (cell type enhanced, 125.0 nCPM)
- MESP2: (cell type enhanced, 4.5 nCPM)
- MGAM2: (cell type enhanced, 15.4 nCPM)
- MLPH: (cell type enhanced, 267.2 nCPM)
- MMP7: (cell type enhanced, 349.6 nCPM)
- MRLN (myoregulin): (cell type enhanced, 34.4 nCPM)
- NCALD: (cell type enhanced, 653.1 nCPM)
- NDRG2: (cell type enhanced, 482.8 nCPM)
- NEURL3: (cell type enhanced, 50.7 nCPM)
- NUPR1: (cell type enhanced, 48.9 nCPM)
- ODAM: (cell type enhanced, 223.7 nCPM)
- OPRPN: (cell type enriched, 32939.5 nCPM)
- OR9H1: (cell type enhanced, 2.7 nCPM)
- OTX1 (orthodenticle homeobox 1): (cell type enhanced, 68.8 nCPM)
- OXGR1: (cell type enhanced, 7.2 nCPM)
- PAK3 (p21 (RAC1) activated kinase 3): (cell type enhanced, 507.3 nCPM)
- PALMD: (cell type enhanced, 471.0 nCPM)
- PAX6: (cell type enhanced, 295.3 nCPM)
- PC: (cell type enhanced, 97.8 nCPM)
- PDCD4: (cell type enhanced, 770.0 nCPM)
- PDK3: (cell type enhanced, 261.8 nCPM)
- PHGDH: (cell type enhanced, 199.3 nCPM)
- PIGR: (cell type enhanced, 5520.1 nCPM)
- PIK3AP1: (cell type enhanced, 154.9 nCPM)
- PIP: (group enriched, 23034.3 nCPM)
- PKP2: (cell type enhanced, 489.1 nCPM)
- PLCB1: (cell type enhanced, 2680.3 nCPM)
- PLEKHS1: (cell type enhanced, 109.6 nCPM)
- PLIN5: (cell type enhanced, 177.5 nCPM)
- PPM1H: (cell type enhanced, 358.7 nCPM)
- PPP1R1B: (cell type enhanced, 239.1 nCPM)
- PRR27: (group enriched, 403.1 nCPM)
- PRR4: (cell type enriched, 1970.2 nCPM)
- PYGB: (cell type enhanced, 170.3 nCPM)
- RARRES1: (cell type enhanced, 768.1 nCPM)
- RASAL1: (cell type enhanced, 49.8 nCPM)
- RBMXL1: (cell type enhanced, 4.5 nCPM)
- RNF152: (cell type enhanced, 366.9 nCPM)
- S100A1: (cell type enhanced, 461.1 nCPM)
- SCGB1D1: (cell type enhanced, 41.7 nCPM)
- SCGB2A1: (cell type enhanced, 449.3 nCPM)
- SFRP1: (cell type enhanced, 1663.1 nCPM)
- SH3BP4: (cell type enhanced, 248.2 nCPM)
- SIX1: (cell type enhanced, 136.8 nCPM)
- SIX2: (cell type enhanced, 12.7 nCPM)
- SLC12A2: (cell type enhanced, 722.9 nCPM)
- SLC12A8: (cell type enhanced, 76.1 nCPM)
- SLC13A2: (group enriched, 110.5 nCPM)
- SLC14A1: (cell type enhanced, 106.0 nCPM)
- SLC31A2: (cell type enhanced, 143.1 nCPM)
- SLC4A11: (cell type enhanced, 139.5 nCPM)
- SLC5A8: (cell type enhanced, 10.9 nCPM)
- SLC6A14: (cell type enhanced, 74.3 nCPM)
- SLFN13: (cell type enhanced, 50.7 nCPM)
- SLITRK5: (cell type enhanced, 75.2 nCPM)
- SLITRK6: (cell type enhanced, 39.9 nCPM)
- SLPI (secretory leukocyte peptidase inhibitor): (cell type enhanced, 10826.4 nCPM)
- SMR3A: (cell type enriched, 2831.6 nCPM)
- SOX10: (group enriched, 96.0 nCPM)
- SOX9: (cell type enhanced, 270.8 nCPM)
- SPDEF: (cell type enhanced, 48.9 nCPM)
- STK39: (cell type enhanced, 2352.4 nCPM)
- STOX2: (cell type enhanced, 721.9 nCPM)
- TBXAS1: (cell type enhanced, 321.6 nCPM)
- TCEAL2: (cell type enhanced, 92.4 nCPM)
- TCN1: (cell type enhanced, 1406.7 nCPM)
- TDRD5: (cell type enhanced, 23.6 nCPM)
- TENT5A: (cell type enhanced, 630.5 nCPM)
- TENT5B: (cell type enhanced, 71.6 nCPM)
- TFAP2B: (cell type enhanced, 63.4 nCPM)
- TFCP2L1: (cell type enhanced, 1463.8 nCPM)
- TMED3: (cell type enhanced, 448.4 nCPM)
- TMEM200C: (cell type enhanced, 8.2 nCPM)
- TMEM213: (cell type enhanced, 118.7 nCPM)
- TMEM63A: (cell type enhanced, 190.2 nCPM)
- TMPRSS13: (cell type enhanced, 25.4 nCPM)
- TNFRSF11A: (cell type enhanced, 85.1 nCPM)
- TNFRSF19 (TNF receptor superfamily member 19): (cell type enhanced, 331.5 nCPM)
- TPD52L1: (cell type enhanced, 491.0 nCPM)
- TRDC: (cell type enhanced, 39.0 nCPM)
- TSHZ2: (cell type enhanced, 1160.4 nCPM)
- UTP20: (cell type enhanced, 211.1 nCPM)
- VTCN1 (V-set domain containing T cell activation inhibitor 1): (cell type enhanced, 76.1 nCPM)
- VWDE: (cell type enhanced, 71.6 nCPM)
- WNK2: (cell type enhanced, 302.5 nCPM)
- WNT5B: (cell type enhanced, 120.5 nCPM)
- ZNF700: (cell type enhanced, 2.7 nCPM)
